Set: chloride channel complex (GO:0034707)
Species: Caenorhabditis elegans
Database: WormEnrichr library GO Cellular Component AutoRIF Predicted zscore
Set type: genes predicted for the term from their co-expression with genes already linked to it

Genes (200):
pde-4, gpa-7, unc-9, flp-1, rab-3, nssp-70, tax-6, twk-17, cest-19, dop-2, unc-17, apt-9, unc-77, glc-3, rpy-1, tom-1, T12A7.2, trp-2, sbt-1, sul-2, exp-2, pitp-1, sol-1, mgl-3, unc-49,
ceh-18, rgs-6, dmsr-1, egl-8, nlp-13, H01G02.3, F28E10.1, nhr-1, unc-25, cha-1, marc-5, tbc-8, rga-6, unc-10, Y54G2A.26, snt-1, trk-1, F21D12.3, T13H5.1, tpa-1, C03H5.6, madd-4, lgc-50, unc-104, arcp-1,
aex-3, ida-1, sipa-1, gbb-2, klu-1, pdfr-1, unc-43, lin-14, W05H12.1, rhgf-1, aat-5, dyn-1, unc-79, ncx-4, ZK265.7, kin-29, dgk-1, clh-2, tmc-1, cal-4, shk-1, nep-11, egl-21, tyra-3, npr-7,
ZC581.9, F20D6.8, unc-41, unc-1, ptl-1, dop-5, shl-1, nrx-1, clip-1, egl-10, xbx-5, mpz-1, saeg-1, lgc-39, eat-4, nlp-14, dop-1, gpcp-1, cmk-1, npr-3, npr-2, F54G2.1, dlk-1, cab-1, lge-1,
dgk-3, jph-1, gfrl-1, plc-1, npr-16, F10E7.9, unc-18, unc-13, F20A1.4, daf-5, lim-9, nrsn-1, egl-2, F54C9.7, daf-37, kin-1, dgk-5, bug-1, gar-2, C26D10.6, kcnl-1, srsy-2, cah-6, hif-1, nep-21,
mfsd-6, prhg-1, mec-1, unc-103, syd-1, unc-80, nca-2, inx-1, glb-25, unc-2, abts-3, unc-7, nlp-8, tbc-16, rimb-1, jnk-1, amt-3, lgc-56, frm-8, cho-1, ccb-1, K05F1.6, ubc-17, atln-2, slo-2,
acy-2, cdka-1, camt-1, mgl-2, jip-1, F32B5.7, cpna-5, lev-10, kcnl-3, T28D6.5, ncs-2, rbf-1, aexr-3, VM106R.1, frpr-9, gbb-1, kin-2, seb-3, twk-2, F19C6.3, unc-36, dmsr-8, flp-9, ilcr-1, lec-3,
scd-2, glr-5, klp-4, gar-1, DH11.5, H10E21.5, pghm-1, ckr-2, pdf-1, snt-4, qui-1, kcc-2, unc-14, pde-3, kvs-3, glb-24, frm-3, olrn-1, pde-1, dop-3, pll-1, nep-26, drn-1, tag-180, unc-58
